regulation of neuron projection development
Xenopus tropicalis, Gene Ontology annotations

Any process that modulates the rate, frequency or extent of neuron projection development. Neuron projection development is the process whose specific outcome is the progression of a neuron projection over time, from its formation to the mature structure. A neuron projection is any process extending from a neural cell, such as axons or dendrites (collectively called neurites).

Identifier: GO:0010975
Parent terms: is a regulation of plasma membrane bounded cell projection organization
Regulates: regulates neuron projection development
Child terms with annotated genes: positive regulation of neuron projection development (16); negative regulation of neuron projection development (3); regulation of axonogenesis (20); regulation of dendrite development (13); regulation of dendritic spine morphogenesis (10); regulation of neuron projection regeneration (1)
Aspect: biological process
Evidence codes: IBA biological aspect of ancestor

Genes annotated directly: involved in, IBA (9):
- znf365 (zinc finger protein 365)
- ndel1 (nudE neurodevelopment protein 1 like 1)
- acap3 (ArfGAP with coiled-coil, ankyrin repeat and PH domains 3)
- camk2g (calcium/calmodulin dependent protein kinase (CaM kinase) II gamma)
- tbr1 (T-box, brain 1)
- kif26a (kinesin family member 26A)
- gsk3a (glycogen synthase kinase 3 alpha)
- gsk3b (glycogen synthase kinase 3 beta)
- camk1d (calcium/calmodulin dependent protein kinase ID)

Further genes annotated to more specific terms (50):
abl2 arhgap32 arhgap33 arhgap35 arhgap44 bcl11a chodl dbn1 dbnl ddr1 ddr2 ddr2l efhc2 hecw1 kctd12 kndc1 LOC101734770 lrrc4c lzts1 lzts3 ndnf nedd4l ntrk1 ntrk2 ntrk3
pacsin1 pak1 pak2 pak3 plxnb1 plxnb2 plxnb3 plxnc1 plxnd1 rapgef1 rufy3 ryk sema4d sez6 sipa1l1 srcin1 ss18l1 stk24 tanc2 tiam1 twf1 twf2 ulk1 ulk2 zfyve27
